Relations of Homo sapiens LRRC8D in MSigDB transcription factor motif sets, through Pathway Commons

LRRC8D has its expression controlled by FOXO4; GTF3A; LMO2; PITX2; RXRB; SP1; TCF3; ZEB1.